GO term: positive regulation of mitochondrial membrane potential
Species: Rattus norvegicus
Database: Gene Ontology annotations
Description: Any process that activates or increases the frequency, rate or extent of establishment or extent of a mitochondrial membrane potential, the electric potential existing across any mitochondrial membrane arising from charges in the membrane itself and from the charges present in the media on either side of the membrane.
Identifier: GO:0010918
Synonyms: elevation of mitochondrial membrane potential
Parent terms: is a positive regulation of membrane potential; is a regulation of mitochondrial membrane potential
Aspect: biological process
Evidence codes: IEA electronic annotation; IMP mutant phenotype; ISO sequence orthology; ISS sequence or structural similarity

Genes annotated directly (15):
- Akt1 (AKT serine/threonine kinase 1): involved in, IMP PMID:24601882
- Bad (BCL2-associated agonist of cell death): involved in, ISS; ISO
- Bid (BH3 interacting domain death agonist): acts upstream of or within, ISO
- Ctns (cystinosin, lysosomal cystine transporter): involved in, IMP PMID:26482480
- Gsk3b (glycogen synthase kinase 3 beta): involved in, IMP PMID:19318234
- Hnf1a (HNF1 homeobox A): involved in, IMP PMID:10944108
- Mapt (microtubule-associated protein tau): involved in, IMP PMID:40413470
- Mfn1 (mitofusin 1): involved in, ISO
- Mfn2 (mitofusin 2): involved in, IMP PMID:18006463
- Myc (MYC proto-oncogene, bHLH transcription factor): involved in, IMP PMID:22629444
- Ndufc2 (NADH:ubiquinone oxidoreductase subunit C2): involved in, IMP PMID:26888427
- Nnt (nicotinamide nucleotide transhydrogenase): involved in, IMP PMID:24722990
- Prkn (parkin RBR E3 ubiquitin protein ligase): involved in, IMP PMID:24096089
- Sirt1 (sirtuin 1): involved in, ISO
- Vcp (valosin-containing protein): involved in, IEA; ISO
